Relations of Homo sapiens HRH3 in MSigDB transcription factor motif sets, through Pathway Commons

HRH3 has its expression controlled by ARNT; ATF2; ESRRA; HAND1; HLF; MAZ; MYC; MYCN; MYOD1; NFIL3; PPARA; RXRB; SP1; TAL1; TCF3; ZEB1.